Gene set: Ichthyosis with hypotrichosis autosomal recessive
Species: Homo sapiens
Database: Enrichr library Rare Diseases GeneRIF ARCHS4 Predictions
Set type: genes associated with a disease
Resource: https://www.ncbi.nlm.nih.gov/gene/about-generif

Genes (200):
ABCA12, ALDH3B2, ALOX12B, ALOXE3, AMN, AOC1, AQP3, ARHGEF16, ARHGEF5, ASPRV1, B3GNT3, BICDL2, BPIFC, BTNL3, C6orf132, CALML5, CAMSAP3, CAPNS2, CASP14, CBLC, CDC42BPG, CDC42EP5, CDH1, CDH17, CDHR1,
CDHR5, CDX1, CDX2, CERS3, CGN, CHP2, CLCA1, CLDN1, CLDN3, CLDN4, CLDN7, CLRN3, CRYBG2, CTC-518B2.8, CWH43, CXCL14, DMKN, DSC1, DSC2, DSC3, DSG1, DSP, DUOXA1, EHF, ELF3,
ELMO3, ENTPD8, EPCAM, EPN3, EPPK1, EPS8L1, EPS8L2, EPS8L3, ERBB3, ESRP2, EVPL, F11R, FAM3D, FLG2, FOXN1, FUT3, FXYD3, GCNT3, GGT6, GJB2, GJB4, GJB6, GPA33, GPR15LG, GRHL2,
GRHL3, GSDMA, GUCY2C, HR, HSD11B2, IFFO2, IL22RA1, IL36RN, IL37, INAVA, IRF6, IVL, JUP, KLF5, KLK10, KLK7, KPLCE, KPRP, KRT1, KRT10, KRT14, KRT16, KRT2, KRT20, KRT6C,
KRT77, KRTDAP, LAD1, LCE1A, LCE1B, LCE1C, LCE1E, LCE1F, LCE2A, LCE2B, LCE2C, LCE2D, LCE3D, LCE6A, LGALS4, LGALS7, LGALS7B, LORICRIN, LSR, LY6G6C, LYPD3, MALL, MAPK13, MEP1A, MISP,
MOGAT2, MST1R, MUC13, MYH14, MYO1A, MYO1D, MYO5B, NCCRP1, NECTIN4, NHERF4, NHSL3, PERP, PGLYRP3, PGLYRP4, PHGR1, PI3, PKP1, PKP3, PLA2G4E, PLA2G4F, PLEKHG6, PLS1, POF1B, PPL, PPP1R13L,
PPP1R14D, PROM2, PRR15, PRR15L, PRSS22, PRSS8, PSAPL1, RAB25, RNF39, RP1-20N18.10, S100A7, SACK1B, SACK1C, SACK1G, SACK1H, SBSN, SCEL, SCNN1A, SDCBP2, SERPINA12, SERPINB12, SFN, SLC15A1, SLC39A5, SPINK5,
SPINT1, SPINT2, SPRR1B, SPRR2B, SPRR2D, SPRR2E, SPRR2G, STAP2, SULT2B1, TACSTD2, TFF3, TJP3, TMC4, TMEM45B, TMEM54, TMPRSS13, TP63, TRIM29, TRPM4, TSPAN8, USH1C, VDR, WFDC5, ZG16, ZNF750
